GO term: membrane
Organism: Mus musculus
Source: Gene Ontology annotations (part 5 of 5)
Aspect: cellular component
Further genes annotated only to more specific terms: 4426
Evidence codes: EXP inferred from experiment; HDA high-throughput direct assay; IBA biological aspect of ancestor; IC inferred by curator; IDA direct assay; IEA electronic annotation; IGI genetic interaction; IMP mutant phenotype; ISA sequence alignment; ISM sequence model; ISO sequence orthology; ISS sequence or structural similarity; NAS non-traceable author statement; RCA reviewed computational analysis; TAS traceable author statement
A lipid bilayer along with all the proteins and protein complexes embedded in it and attached to it.
Identifier: GO:0016020
Parent terms: is a cellular anatomical structure
Child terms with annotated genes: annulate lamellae (7); plasma membrane (6838); clathrin-coated pit (72); outer membrane (253); extrinsic component of membrane (201); organelle membrane (3707); phagophore assembly site membrane (22); nuclear outer membrane-endoplasmic reticulum membrane network (1289); coated membrane (102); side of membrane (773); plasma membrane region (1599); membrane protein complex (1289); membrane microdomain (361)

Genes annotated directly: located in, IEA, continued:
Skint10, Or2t35, Tlr5, Or2d3b, Vamp1, Mr1, Kcnh4, Afg3l1, Cd99, Dpy19l3, Tmem222, Vmn2r10, Upk1b, Ccr7, Ccr6, Vmn1r12, Gprc5d, H2-T5, Laptm4b, Ghsr, Spn, Slc3a1, Efnb2, H2-Q1, Slc13a4,
Grik3, Mog, Sell, Scn4b, Dym, Ptcra, Ms4a14, Lrfn1, Pdgfb, Hcn4, Ptgdr, Kdelr1, Cd84, Icam1, Cacng6, Tnfsf8, Adcyap1r1, Rhbdl2, Sgcb, Tmem216, Tmem87a, Cdh7, Vmn1r16, Epgn, Abcd4,
Calcr, Trhr, Lamp3, Vmn2r49, Gpr83, Vmn2r18, Gcnt7, Ednra, Stx5a, Shisa8, Vmn1r189, Rhbdd2, Pcdhb17, Syt1, Slc7a6, Mslnl, Slc7a8, Ngef, Or10ak8, Tmub2, Tmem183a, Vmn2r58, Smco4, Abcb5, Irag1,
Sln, Tmem235, Vmn1r36, H2-M10.4, Tmem50a, Abcb6, Dmbt1, Gabrq, Grin3b, Siglecl1, Vmn1r87, Vmn1r94, C5ar1, Lman2, Stxbp1, Cirop, Cd2, Tmem140, Smim7, Dll1, Ptprt, Muc15, Vmn2r74, Ccdc188, Tapbp,
Scara5, Vmn1r60, Trpc5, Havcr2, Cdh13, Slc10a5, Slc37a3, Sfxn3, Itpripl2, Vmn2r3, Vmn1r30, Gabrp, Slc39a11, Siral2, Tnfsf4, Slc5a10, Gpr50, Nalcn, Arxes2, Dchs2, Sele, Vmn2r9, P2ry6, Ptk6, Pofut3,
Grm6, Frem1, Adgrl4, Gabrb3, Vmn2r33, Ndufs1, Mchr1, Slc10a3, Gulo, Cox10, Slc30a9, Mrc2, Tm2d3, Reep2, Vmn1r174, Palm, Vmn2r95, Irgm2, Paqr8, Prrg3, Slc16a1, Cers1, Dctn2, Smim35, Or10ac1,
Xcr1, Abcg8, Ms4a13, Gpaa1, Pcdhb13, Ptger3, Fxyd6, Slc1a7, Slc5a8, Slc5a3, Trgc2, Prtg, Rnf141, Tmeff2, Ccr8, Rit1, Btn1a1, Mfsd2a, Tmem270, Spata31d1c, Or4a70, Gpr174, Tmem121, Glipr1l2, Fzd7,
Kcnk5, Il7r, Ppp1r14bl, Tnmd, Asic4, Hck, Insrr, Fut7, Faxc, AU018091, Rusf1, Pcdhb11, Tshr, Clta, Trpm3, Glg1, Tcirg1, Cdhr4, C1galt1c1, Acsbg2, Lgr5, Bdkrb1, Cd3d, Chst9, Sec11a,
Tspan31, Vmn1r74, Tctn2, Chrne, Tmbim7, Ntrk3, Ergic3, Tmtc3, Vmn2r15, Antxr1, H2-DMb1, Vmn1r203, Aplnr, Spata25, Sfxn5, Fzd5, Syt8, Matk, Stxbp6, Or14p1, Atp5po, Dcbld2, Adgrl2, Rnf222, Ppm1l,
Cdhr5, Cox18, Kcne3, Hs6st1, Efna3, Or10ak12, Tmem220, Slc28a1, Smim3, Abhd3, Cldn14, Lrrc19, AI593442, Trpm1, Cd96, Rras, Fndc3c1, Gpr173, Itga7, Vmn2r79, Abcb10, Adipor2, Nmbr, Slc35e4, Atp11a,
Bnip3l, Col17a1, B3gnt4, Adora3, Cldn34b2, Vmn2r118, Pdgfc, Abcd3, Chn2, Vmn1r83, Slc26a1, Lrrc1, Wfdc8, Tmprss11a, Bcap31, H2-Oa, Extl2, Yipf5, Ramp1, Mpzl1, Grin2d, Clcn7, Vmn1r121, Kcnh7, Vmn1r194,
Amhr2, Sft2d3, Gphr, Tmem179b, Pth1r, Adgra1, Tmem178, Tmbim1, Adgrl1, Btnl12, Or10ag58, Slc39a3, Cd247, Fer1l5, Pcdh20, Tnfsf13, Itga2, Crls1, Ston2, Tspan5, Sypl2, Pcdhb7, Igsf6, Slc35a4, Fer1l6,
B3galt4, Trpc3, Fat1, Notch3, Gcnt4, Ptafr, Or13p5, Scrib, Slc37a1, Lrrc57, Chl1, Pik3r4, Fzd4, Kcnh8, Rtp3, Tex46, Slc22a1, Il9r, Il12b, Napb, Hilpda, Slco6d1, Smco2, Tmie, Rmdn2,
Kcnk15, Ccr1l1, Gpr27, H2-M10.6, Cdhr1, Trpv2, Pcnx2, Trgc3, Cers6, Vmn2r21, Chrna2, Adck2, Spem1, Ackr2, Or4a79, Irgc, Jkamp, Podxl, Gapvd1, Hras, Slc35e1, Slc72a1, Cd83, Lrfn4, Ugt2b1,
Slc2a9, Cacna1a, Smco1, Kcne1, Atp8a1, 9530068E07Rik, Tmem129, Pgr15l, Chrnb2, Slc15a3, Fmr1nb, Tmem134, Vmn1r84, Brs3, Dnajc5b, Ephb4, Jaml, Adgrl3, Prss12, Slco4c1, Megf9, Rxfp1, P2rx5, Sytl5, Cldn34b4,
Paqr4, Adam32, Icam5, Cldn34d, Smim8, Abca3, Vmn1r185, Lman1, Slc22a30, Doc2b, Tmc8, Csf2rb2, Plaat1, Mdga1, Vmn1r207, Vmn1r54, Cd200l2, Fgfr3, Vmn1r217, Itga9, Spcs3, Sema5b, Manbal, Gpr84, Lmln,
Slc19a1, Vmn1r75, Cmtm6, Tmem179, Ifitm7, Kidins220, Sertm1, Gm7592, Rims4, Kcnmb3, Tmc2, Tmem79, Ggta1, Itgae, Skint4, F2r, Ncln, Sgcz, Slc22a22, Nkg7, Necap1, Tmco1, Vmn2r57, Slc6a5, Emp1,
Atp13a3, Tmem35b, Abca6, Tmem164, Slc6a8, Adipor1, Il6ra, Rprm, Xkr7, Mdga2, Ndufs8, Cd48, Cers3, Abca14, Vmn2r107, Kcnj1, Grm4, Ltc4s, Vmn1r49, Prom2, Slc6a19, Or1x6, Art4, Hcn1, Dema1,
2200002J24Rik, Ccr10, Slc35e3, Hcrtr2, Marveld1, Adra2c, Fkbp11, Surf4, Svop, Vmn1r168, Atp1a4, Ifitm3, Smim19, Pcdha2, Vmn1r204, Cd79a, Il12rb1, Slc35f1, B3gnt6, Lrrc4b, Lingo4, Edem2, Cldn19, Smim12, Mpv17,
Nxpe2, Slc28a2b, Nox3, Cntnap3, Clec4f, F2rl1, Nkpd1, Slamf9, Slc6a18, Sh2b1, Kncn, Gpr22, Sgca, Mrgprg, Scart2, Sv2a, Fndc3b, Vmn1r61, Rom1, Vmn2r116, Mrgpra9, Mansc1, Slc26a2, Ms4a4b, Tmem248,
Cdh10, Vmn1r51, Zfp36l3, Trpm6, Siglecl2, Mpzl2, Pcdhb22, Slc27a4, Tlcd3a, Ptpru, Vmn1r21, Teddm2, Or7a39, Tmem120a, Slc75a1, Susd1, Vmn2r50, Mfsd11, Pcnx1, Glra3, Xylt2, Slc5a6, Fam174a, Sfxn1, Vcam1,
Pigq, Kcnn4, Mmp23, Trpv4, Rnf19a, Cers2, Slc2a7, Vmn1r231, B3gat2, Spry3, Ptger4, Atp2b1, Lmbr1, Tspan18, Vmn2r80, Tmem40, Ccdc167, S1pr4, Vmn1r73, Vmn2r99, Adgrf4, Vmn2r111, Ginm1, Jak2, Slc46a1,
Gm266, Tmbim6, Cd55b, Vmn1r181, Unc13d, Phlpp2, Gpr156, H2-Q8, Btnl6, Vmn1r114, Tnfsf15, Vmn2r101, Npr3, Tenm4, Cdh6, Svopl, Madcam1, Cdh11, Slc11a1, Clec1a, Or5k8, Pth2r, Slc16a6, Nlgn1, Ifi27l2b,
Tmprss4, Fgfr1, Or13p10, Vmn2r39, Lhcgr, Ecel1, Gm12185, Ptprf, Vmn2r91, Tmc6, Tnfrsf26, Slc8a3, Vmn2r86, Adgre4, Vmn1r86, Cacna1i, H2-M2, Glt6d1, Cntnap5c, Chst11, Hs6st2, Tmem14c, Slc39a8, Vmn1r4, Vmn2r45,
Ccr2, Izumo2, Evi2b, Htr2b, Epcam, Tmem14a, Slc30a3, Spata9, Vmn1r45, Mmp2, Fut9, Slc9a6, Glp2r, Rgr, Vmn2r47, Clrn3, Dchs1, Slc6a20b, Vmn2r65, Stoml3, Tex50, Pofut4, Gpbar1, Uqcr10, Glra2,
Ap2m1, Vmn2r6, Klrb1c, Or4a77, Mpzl3, Vsir, Gper1, Fermt2, Or4c99, Vmn2r129, Aadacl2, Cd200r4, Itpr2, Elovl6, Chpt1, Mgat2, Vmn2r83, Cacna1g, Itga8, Slc9b2, Or5m13, Vmn1r209, Tlr12, Spred3, Tspan32,
Efnb1, Vmn2r17, Tnfsf9, Vmn2r48, Htr7, Vmn1r40, Myadml2, Smim24, Slc9a9, Osmr, Vmn1r57, Slc35f2, Gapt, Tnfrsf11a, H2-T22, Or4a69, Vmn1r125, Klra5, Vmn1r59, Vmn2r23, Gpr82, Snap91, Gm5460, Cacfd1, Ugt2b34,
Dcst1, Abhd13, Vmn1r50, Kcnk6, Htr2c, Vmn2r77, Grm3, Sec22b, Tspan8, Pigm, Klrh1, Tmem52, Tmem278, Ugt1a5, Tmem267, Klra7, Ltb, Paqr5, Vmn1r23, Atp2b3, Adam6a, Cpe, Gpr151, Atp10a, Surf1,
Tlcd5, Cacna2d2, Ly9, Dll3, Gpr26, Ffar1, Cldn24, mt-Co2, Mrgpra3, Spcs2, Tmem62, Pcdhb9, Ogfod3, Entrep2, Spink10, Igdcc3, Cnr2, Npbwr1, Sntb2, Gpr85, B3gnt9, Ugt1a6b, Mrgpre, Paqr3, Elovl1,
Aqp9, Cd70, Gpr183, Tmem265, Entrep3, Rapgef4, Slc25a38, Ace, Lpar3, Cacng7, Lrp3, Frs2, Fat2, Slc37a2, Grpr, Adgrg4, Cd302, Plcd1, Mast2, Malrd1, Tmem69, Cxcr3, Tango6, Tmem238, Cdh5,
Mc1r, Slc10a2, Smim13, Ugt2b38, Vmn2r68, Vmn1r1, Fcer1g, Tenm1, Siglecf, Ugt2a3, Atp2c2, Slc6a12, Syt17, Or1p1c, Tas1r2, Tram1l1, Ackr1, Sec11c, Sgcg, Chmp3, Kantr, Kcnk18, Mxra7, Vmn1r117, Vmn2r54,
Fdft1, Cdhr18, Vmn1r55, P2rx2, Dcbld1, Stx12, Tex28, Smim23, Kcnh2, B3galt9, Abca16, Dnajc25, Icmt, Btnl1, Acvr1, H2-T3, Dennd5b, Vmn2r1, Agpat2, Btnl4, Lrrn1, Vmn1r47, Or1e31, Hrh1, Akap12,
Ptgfr, Degs1, Vmn1r6, Slc22a29, Vmn1r212, Fer, Vmn1r171, Slc40a1, Tmem89, Atp13a4, Stxbp5l, Kcnj4, Slc35g1, Vmn1r228, Vmn1r178, Vmn1r128, Cacng1, Msr1, Vmn1r213, Clrn1, Slc24a3, Slamf8, Fam171a2, Asgr2, Ap2b1,
Acer2, Ncam2, Vps35l, Aqp12, Mfng, Aadac, Chrnb4, Ms4a5, Vmn1r235, Cd44, Cdc50b, Bmpr1b, Trpc2, Tmprss13, Slc7a14, Vmn1r34, Paqr9, Fpr-rs4, Rnf149, Gpr139, Creld1, Tlr6, Vmn2r78, Or4p4, B3gnt2,
Elfn2, Fcrl2, Myrfl, Cldn18, Smim22, Trarg1, Or4a47, Slc35a2, Hyal4, Gpr146, Tmem60, Scarb2, Cers4, Cog2, Il6st, Palm3, Fer1l4, Trgc1, Rhbdd3, Vmn1r126, Fut4, Vmn1r9, Trpm7, Mpv17l, Asgr1,
Fam241b, Vmn1r44, Vmn2r120, Cdh8, Elovl4, Btnl10, Vmn2r30, Asphd1, Vmn1r42, Vmn1r91, Tm2d1, Siglech, Grin2c, H2-Eb1, Vmn1r180, Lpar4, Cxcr5, Slc23a4, D630045J12Rik, Stx8, Chst10, Or5a21, Or4c119, Tenm2, Slco5a1,
Myof, Slco1c1, Adam29, Or5bs2, H2-D1, Slamf7, Ms4a2, Ptprk, Vmn2r38, Or2w1b, Cdh23, Vmn1r183, Vmn1r52, Prss44, Gm11437, Rnf225, Dsg1b, Crhr2, H2-Q6, Clcn2, Chst12, Chrna10, Itga11, Ptprm, Slc30a4,
Kcnq5, Ctxnd1, St7, B3galt1, Atp5me, Gpr162, Klra17, Spry1, Tmc7, Ret, Itgb4, Or2h2c, Plp1, Slc9a2, Syt5, Syndig1, Slc12a8, Vmn1r2, Rin1, Cd79b, Tmem181a, Arhgap15, Vmn1r38, Slc9a3, Tmem114,
Elovl3, Ms4a7, Tmtc2, Fgfr2, F2rl3, Ssc5d, Slc23a1, Rgs19, Ramp2, Vmn2r51, Smim5, Gpr150, Ackr4, Kcnd1, Pcdh8, Dsg1a, Lvrn, Azin2, Vmn1r127, Cd200r3, Pcdhac2, Cfi, Adgrg7, Klra1, Gpr17,
Strn4, Pilrb1, Gabrr1, Lgr4, Dlgap4, Vmn1r43, Erbb4, Cdh16, Ormdl1, Agtr1b, Ugt2b37, Tmem276, Vmn1r179, Gpr6, Tnfsf10, Kcnk12, Ocln, Tmem47, Vmn2r16, Vmn2r112, Kcnk16, Dsel, Glra4, Tmem82, Rapgef3,
Lrp12, Tcta, Rilpl2, Mrgpra4, Cdh9, Vmn1r237, Mc2r, Dock1, Gpr152, Tmem144, Npy1r, Paqr7, 2510039O18Rik, Vsig10l, Hrh3, Tmem26, Tspan10, Tspan3, Vegfd, Npsr1, Fgfr4, Tacr1, Tmprss3, Lrrc3, Plin2,
Fam151a, Vmn1r257, Vmn1r33, Slc22a2, Ca14, Gabbr2, Gprc5c, Fam234a, Irgm1, Mfge8, Grip1, Jup, Ykt6, Sppl2c, Cdh18, Slc6a16, Vmn1r188, Pcdh11x, Kcnk4, Gpr37, Il1rapl2, Cacna2d1, Epha6, Phb2, Vmn2r106,
Spcs1, Rims3, Loxl3, Abca5, Slc19a3, Vmn1r56, Slc22a27, Cd3e, Lamp1, Cltb, Niban1, Rxfp2, Mas1, Nat14, Rft1, Flt3, Tor4a, Adgrf5, Gabra2, Tgtp2, Vmn1r205, Acvr2b, Lta, Cd3g, Erg28,
Exoc3, Adam25, Or13ae2, Gpr20, Adam5, Or12e14, Xk, Ust, Kcnc4, Vmn2r19, Adgrb1, Vmn1r176, Tmem221, Bspry, Hhipl1, Spred1, Tmem42, Vmn1r18, Pcdh7, Ppp1r3a, Slc22a6, Fpr-rs6, St3gal3, Vti1a, Vmn1r119,
Itga10, Pxmp2, Slc6a7, Clstn2, Abca9, Atp9b, Degs2, Trpv5, Or2d3c, Gabrg2, Abtb3, Gpr25, Lpar1, Kcnk2, Adgrg2, Tmem161a, Vmn2r70, Ifitm10, Crbn, Abcg1, I830077J02Rik, Vmn1r234, Llgl1, Tmco5b, Mrgprb1,
Slc39a5, Dysf, Uqcrfs1, Scn9a, Rnf223, Cnppd1, Ifi47, Avpr1a, Gabre, Guca1a, Ms4a4a, Herpud2, H2-L, Vamp4, Pcdh19, Slc4a5, Slc19a2, Il2rb, Scn7a, Or52e19, Jak1, Gpr19, Crim1, Tmem115, Atp8b2,
Tvp23b, Ssr2, Cd200r1l, Gpr68, Ripk4, Erbb3, Rer1, Vmn1r104, Mpv17l2, Lrrc24, Sfxn4, Pex13, Slc66a2, F2rl2, Vmn1r202, Efna4, Teddm1a, Ifitm2, Marveld2, Spem2, Vmn1r219, B3gat3, Mrgprb5, Slc35e2, Lamp5,
Oacyl, Unc5d, Tmem71, Stab1, H2-Eb2, Notch4, Gcgr, Abca13, Or4s2, Mc5r, Slc25a53, Ptger1, Pglyrp2, Tmem253, Tmc3, Syt10, Tmem63a, Mansc4, Ifnlr1, H2-M1, Vmn1r152, Sirpa, Efna5, Tmco6, Cdcp2,
Usp32, Avpr1b, Ptprcap, Fras1, Asic3, Necap2, Lrtm1, Sv2c, Slc22a21, B3glct, Cngb3, Mc3r, Smim31, Adgrd1, Vmn2r34, Scamp3, Tmem200c, Vmn1r66, mt-Nd1, Pcdhb6, Cdh20, Adgrg6, 4930590J08Rik, Or7a42, Ext1,
Gpr62, Cacna1s, Tctn3, Mrgprb4, Marco, Vmn1r196, Or6c5b, Tspan33, Pcdhb15, Slc22a28, Dapp1, Kcnmb2, Vmn1r184, Vmn1r13, Gpm6b, Gpr176, Vmn2r35, Grina, Prss52, Trp53i11, Cln8, Ibtk, Coq2, Ackr3, Ap2a2,
Vmn1r210, Lepr, Vmn1r172, Tm7sf2, Or4a78, Vmn2r100, Hrct1, Gabrg1, Cept1, Doc2a, Tnfsf12, Yipf7, Hrh2, Slc5a9, Vmn1r221, Rnf185, Cacna1e, Skint5, Mroh7, Dad1, Chst13, Vasn, Kcnmb4, Chmp6, Slc9a8,
Vmn2r94, Tnfsf13b, Dsg3, Slc39a1, Vmn2r104, Rhcg, Jkampl, S1pr3, Il12rb2, Cdh4, Kcnab3, Vmn1r70, Vmn2r67, Adam26b, B3gnt3, Ext2, Syngr1, Ccr3, Pkhd1l1, Kcnc1, Fxyd1, A3galt2, Ms4a8a, Mtnr1a, Cd200r2,
Adgra2, Slc25a2, Npy2r, Vmn2r44, Frem3, Fabp6, Ptch2, Alox5ap, Gpr88, Ugt3a2, Catsper4, Tescl, Htr5b, Gria4, Syngr3, Pcdhb12, Mrgpra7, Cers5, Tpsg1, Otop2, Vmn2r11, Marveld3, Dpy19l4, Pakap, Vmn1r118,
Tirap, Mrgpra8, Rims2, H2-Ea, Ptchd1, Unc5c, Vps36, Cwh43, H2-M11, Ppm1g, Opn1sw, Cend1, Atp13a5, Abhd16a, Faxdc2, Vmn1r129, Fndc4, Tmem182, Arhgef1, Mamdc4, Slc29a2, Cdh17, Cntnap5b, St7l, Gpr31b,
Izumo4, Vmn2r14, Or4a81, Lingo3, Rprml, Sec61a2, Ninj2, Tm4sf5, Vmn1r101, Gprc5b, Vmn2r76, Cd46, Mc4r, Epor, Slc11a2, Chrnd, Gabrd, Sgcd, Styk1, Vmn1r19, Cacna2d3, Npc1l1, Chst8, Lrrc66, Vmn2r92,
Pkmyt1, Hrk, Slc12a3, Or4a75, Hcrtr1, Pcdh10, Vmn1r123, Man1a2, Vegfc, Pcdhb5, Vmn1r26, Cdhr3, Robo2, Bmpr1a, Or2h1b, Prom1, Celsr2, Dsg2, Mgat3, Ddr2, Sdhc, Cd37, Begain, Parl, Vmn1r112,
Stap2, Vmn1r157, Lman1l, Adam34, Slc7a3, Tpra1, Grm8, H2-Aa, Ednrb, Gpr35, Spata31d1a, Tmprss11f, Col6a2, Mpl, Cldn25, Tacr3, P2rx6, Eda, Tex261, Epha5, Lman2l, Dsc2, Tacr2, Vmn1r22, Vmn1r80,
Vmn1r142, Mrgprf, Vmn1r15, Stom, Degs1l, Diras1, Ly75, Calcrl, Sstr4, Itfg1, Pilrb2, Slc13a2, Slc22a7, Tmem229b, Akap10, Fcgrt, Slc22a15, Elovl7, Ndufa12, Slc27a1, Ostc, Clec2l, Tmem200b, Gm14496, Tmem210,
Stx17, Antxrl, Ms4a4d, Lim2, Klra2, Or10ak13, Ctxnd2, Itpr3, Il2ra, Pcdhb19, Cxcr4, Gabrb1, Agtr2, Fat4, Ubr3, Scn2b, Adss1, Ppp2r2b, Pkn2, Tmprss9, Phb1, Cnksr2, Clint1, H2-M10.5, Gpr65,
Kcnh1, Vmn2r114, Slc5a2, Vmn1r67, Vmn2r69, Fam163b, Htr5a, Cdc50c, Unc5b, Litafd, Or4a68, Slc17a1, Or2a14, Spry4, Tmtc1, Phtf2, Kcnt1, Vmn1r226, Fam174c, Arhgef11, Vamp5, Gsg1l2, Prrt3, Skint11, Gypa,
Tmtc4, Golm2, Nlgn3, Lpar2, Ptger2, Cmtm7, Azgp1, Ormdl2, Trpc4, Ninj1, Slc35a3, Or2d3, Mrgprh, Adam30, Notch1, Pcdhb8, Greb1l, Vmn1r236, Gabra6, Dll4, Vsig1, Gdpd3, Yipf2, Epha10, Gm5127,
Aqp3, H2-M9, Invs, Cdh24, Lingo2, Tmem171, Lrrc3b, Slamf6, Arhgap8, Or8c18, Vsig10l2, Vmn2r13, Clstn3, Pon2, Trpc1, Fpr2, Smim15, Gpr61, Lgr6, Csf2ra, Trgc4, Gpr141b, Gm60204, Slc39a10, Strn3,
Vmn1r214, Ogfrl1, Fam187a, Vmn2r8, Wbp1l, Rtl1, Ankar, Icam4, Vmn1r113, Med28, Abca17, Skint6, Adgrg5, Gprc6a, Vmn2r12, Slc20a1, Sdr42e1, Stoml1, Cldn20, Il1r2, Afg3l2, Or10j2, Tlcd4, Gpm6a, Atp6v0e2,
Slco1a7, Vmn1r177, Adgrg1, Tmem92, Chrnb1, Vmn1r149, Chrna3, Enpp5, Clcnkb, Tmem45a, Tmem202, Egfl6, Tspan2, Mal2, H2-Q7, Epha7, Cntnap1, Slc35f4, Pex5l, Spag4, Or4a74, Ffar4, Vmn2r93, Pld5, Pet100,
H2-Q4, Cybb, Vmn1r175, Casr, Nlgn2, Lsmem1, Lrrn4cl, Spata31f1c, Vmn1r37, Tril, Htr3b, Aqp8, Fasl, Vmn1r8, Ebpl, Plxnc1, Vmn2r20, Slc16a8, Or13p4, Pcnx4, Cntfr, S1pr5, Lrrn4, Fut8, Yipf1,
Lrp13, Sstr5, Slc26a5, Gm36245, Aqp7, Hs6st3, Xylt1, Tnfrsf13b, Rgs20, Tecrl, Syne3, Tmem215, Lhfpl3, Fat3, Slc24a1, St14, Stmn2, Smim33, Smco3, Tmem54, Tbc1d20, Ly6g6e, Cd5, Vmn1r24, Vmn1r229,
Slc13a5, Opn3, Ptch1, Lpar6, Ddr1, Or10ak16, Tnfsf14, Chst14, Opn1mw, Slc30a8, Phlda2, Kcnk9, Kcnk3, Stk24, Gpr160, B3gnt7, Ston1, Higd1c, Klhdc7a, Slc4a10, Chic2, Vps29, Tmem158, Ccr5, Clec2m,
Vmn2r5, Ccdc107, Ccr9, Clec14a, Or10ag54, Cnksr3, Prkd3, Smim11, Btnl9, Rrh, Pigw, Tmprss5, Oxtr, Slc6a11, Dhcr7, Perp, Shisal1, Klra3, Cdcp3, Vmn1r115, Or10ak14, Or1l4b, Sytl4, Kcnj13, Gca,
B3galt5, Or2h2

Genes annotated directly: is active in, IBA (158):
Nenf, Mtmr2, Arhgdib, Znrf2, Fads1, Dnm1l, Gdpd4, Mtmr10, Myo5b, Mboat2, G6pc2, Stambpl1, Pfkp, Inpp4a, Aadacl4fm2, Oas3, Mtm1, Myo5c, Slc44a2, Apol6, Nbeal2, Cptp, Hid1, Myo15a, Vstm2a,
Fads3, Sgtb, Praf2, AU040320, Apol10b, Aadacl4fm4, Rabif, Osbpl5, Pfkl, Itpripl1, St3gal1, Golt1a, Acsl5, Gltpd2, Ocrl, Myo19, Parp16, Apol11a, Pcsk6, Pi4kb, Apol11b, Pik3c3, Tor1aip2, Dhcr24, Ppp1r21,
Sbf1, Parp6, Aida, Chic1, Bag4, Inpp4b, Fndc3a, Aadacl4, Lmbrd2, Slc45a4, Plpp5, Pcsk1, Pear1, Slc46a2, Neu1, G6pc3, Sh3gl3, Spns2, Tmem132a, Lgsn, Mtmr11, Entpd4, Osbpl8, Bag1, Fkbp8,
Neu3, Oas1e, Synj2, Sh3gl1, Gltp, Neu4, Vstm2l, Mboat1, Myo7b, Evpl, Bag5, Lpcat3, St3gal2, Osbpl11, Nbeal1, Oas1d, Tom1l2, Fads2b, Mtch2, Apold1, Apol7b, Sh3glb2, Actbl2, Pgrmc1, Slc44a5,
Stimate, Itprip, Oas1a, Entpd7, Oasl1, Clic4, Acte1, Parp8, Vmp1, Arl6ip5, Bag3, Ppl, Oasl2, Pfkm, Tmem177, Dgkq, Slc49a4, Mtmr12, Flvcr1, Rab10, Cyb5d2, Upk3b, Clic1, Tmem68, Ildr2,
Mtch1, Tmem39b, 6430550D23Rik, Slc38a7, Mtmr1, Lrba, Oas2, Ptgfrn, Tmem127, Osbpl9, Agap2, Oas1c, Actg1, Pkd1l1, Vstm4, Golt1b, Tmem151b, Aadacl4fm5, Neu2, Osbpl10, Spns1, Arhgap45, Flvcr2, Actb, Porcn,
Elapor2, Acsl1, Plpp6, Akap1, Spaca4, Vps39, Comt, Eppk1

Genes annotated directly: located in, IEA; ISO (179):
Sirpb1b, Unc5cl, P2rx4, Lmtk2, Blnk, Unc13b, Tmprss11g, Gal3st4, Mycbpap, Syngr2, Vdac2, Mitd1, Vamp8, Anxa3, Cklf, Eno2, Stx4a, Ubl4a, Tgfbr2, Snf8, Soat1, Samm50, Krt1, Shank1, Slc34a2,
Il1r1, Npr1, Mlc1, Cdh1, Slc39a13, Phlpp1, Slc1a4, Cxcr2, Ache, Erc1, Steap4, Bag6, Tor1a, Osbp, Xbp1, Pik3cg, Slc22a16, Atp6v0d2, Osbp2, Eno3, Nmur1, Snx33, Ubiad1, Atp6ap2, Slc4a7,
Pkd1, Cr1l, Capn1, Aig1, Sirpb1c, Atp1a2, Tnk1, Mfn1, Lat, Gpnmb, Cdc50a, Adora1, Btnl2, Sri, Stx16, Sptbn4, Spast, Dcc, Nr0b1, Slc2a13, Slc39a14, Atp11b, Atf6, Atp6v1h, Rab38,
Tomm40, Snx4, Asic1, Abca4, Mgat5, Apmap, Scamp5, Grm7, Abcb1a, Map3k13, Apbb3, Pla2g15, Tsc2, Serpina5, Gba2, Adcy7, Vamp7, Fxyd5, Dnaja4, Abcc4, Crhr1, Cdc42ep5, Sirpb1a, Pde4d, Adtrp,
Cacna1h, Abcb1b, Hpn, Crnn, Rc3h2, Cd74, Cacnb3, Trpc6, Ttyh3, Igsf1, Plekha2, Ece1, Cdc42ep2, Rap1gap, Fkbp1b, Egfr, Syne1, Slc35b2, Ank2, Golga5, Ankfy1, Kiss1r, Pink1, Ncdn, Mctp1,
Htra2, Il11ra2, Tomm22, Fkbp15, Anxa13, Selenbp2, Trem2, Acer3, Marchf6, Clmb, Sord, Rgs8, Abcc5, Nectin2, Kcnn2, Ncf2, Htr4, Atp10b, Lax1, Atp1a3, Lama1, Atp5f1b, Pvr, Elfn1, Acvr1c,
Rps6kc1, Capns1, Cyb5r2, Mtor, Pdgfrb, Amn, Atp6ap1, Cubn, Clcn5, Chrm2, Atp6v0a1, Ada, Dnaja1, Rasgrp4, Mmel1, Nat8f7, Lrrc8a, Tspan1, Pex19, Syap1, Cacna1f, Arf6, Grin3a, Drd4, Kcnb1,
Gpat4, Mgst3, Atp6v1a, Mgst2

Genes annotated directly: located in, ISS; IEA; ISO (109):
Alox12, Alox15, Alox8, Aoc3, Ap1g2, Appbp2, Appl1, Appl2, Arhgap32, Armh4, Atp6v0d1, Atp6v1d, B4galt7, Bok, Borcs5, Ccdc88a, Ccdc91, Cdc42, Chp1, Clec4e, Cln5, Ctsg, Cybrd1, Dab2ip, Defb1,
Dgkg, Dlg2, Elmo2, Emc1, Emc4, Emc7, Entpd1, Fap, Fbxl2, Fibcd1, Fmo2, Grhl2, Grn, Gucy2f, Hccs, Hmgcll1, Hpca, Ifi35, Il15ra, Il18r1, Inppl1, Lrrc8d, Lrsam1, Mcemp1, Mctp2,
Meak7, Mims2, Mmgt1, Mpp2, Naaa, Ncf4, Ncs1, Nmi, Nmt1, Nmt2, Nsmf, Pak2, Pcyt1a, Pef1, Phldb2, Plcb3, Plpp1, Plpp2, Plpp3, Pofut1, Pomgnt1, Prkci, Prkcz, Psenen, Rab1a,
Rab1b, Rab5a, Rapgef2, Reep1, Ren1, Rgp1, Rgs5, Rgs6, Rgs7, Ric1, Ripor1, Ruvbl1, Selenbp1, Sigirr, Sigmar1, Slc25a24, Slc25a31, Slc25a4, Slc25a5, Slc44a4, Snca, Stambp, Stk26, Strn, Svep1,
Svip, Tab2, Tmem258, Tmigd3, Ubxn6, Umod, Vdac3, Vps50, Vps54

Genes annotated directly: located in, ISS; IEA (48):
Arf4, Arl1, Ca12, Cd8b1, Cyria, Cyrib, G6pd2, G6pdx, Ggt6, Ggt7, Gnai2, Grap, Grk1, Itgad, Ksr2, Lrrc25, Lyn, Mpp7, Msra, Mtarc1, Napg, Nckap1l, Ndufaf4, Nol3, Pafah2,
Pcmtd1, Pde6b, Pick1, Plscr2, Prkaca, Prkacb, Psmc1, Ptprn, Rab27a, Rab27b, Rab42, Rab4a, Rnf182, Rps8, Rtp4, Ruvbl2, Serp1, Serp2, Tapt1, Tesc, Tmem106c, Ugt2a1, Ugt8a

Genes annotated directly: located in, IEA; ISS; ISO (48):
- P2ry12 (purinergic receptor P2Y, G-protein coupled 12)
- Kcnj12 (potassium inwardly-rectifying channel, subfamily J, member 12)
- Scn5a (sodium channel, voltage-gated, type V, alpha)
- Rhag (Rh associated glycoprotein)
- Kcnj10 (potassium inwardly-rectifying channel, subfamily J, member 10)
- Sppl2a (signal peptide peptidase like 2A)
- Lst1 (leukocyte specific transcript 1)
- Scimp
- Slc1a5 (solute carrier family 1 (neutral amino acid transporter), member 5)
- Cds2 (CDP-diacylglycerol synthase 2)
- Oprk1 (opioid receptor, kappa 1)
- Slc9a7 (solute carrier family 9 (sodium/hydrogen exchanger), member 7)
- Cacna1d (calcium channel, voltage-dependent, L type, alpha 1D subunit)
- Kcnj2 (potassium inwardly-rectifying channel, subfamily J, member 2)
- Abca2 (ATP-binding cassette, sub-family A member 2)
- Atp2b4
- Cln3 (CLN3 lysosomal/endosomal transmembrane protein, battenin)
- Emc3
- Rho (rhodopsin)
- Cds1 (CDP-diacylglycerol synthase 1)
- H13 (histocompatibility 13)
- Cftr (CF transmembrane conductance regulator)
- C1galt1 (core 1 synthase, glycoprotein-N-acetylgalactosamine 3-beta-galactosyltransferase, 1)
- Mgst1 (microsomal glutathione S-transferase 1)
- Slc7a5 (solute carrier family 7 (cationic amino acid transporter, y+ system), member 5)
- Kcnj16 (potassium inwardly-rectifying channel, subfamily J, member 16)
- Ramp3 (receptor (calcitonin) activity modifying protein 3)
- Fa2h (fatty acid 2-hydroxylase)
- Kcnk1 (potassium channel, subfamily K, member 1)
- Cdipt (CDP-diacylglycerol--inositol 3-phosphatidyltransferase)
- Rph3a (rabphilin 3A)
- Nsg2 (neuron specific gene family member 2)
- Kcnj5 (potassium inwardly-rectifying channel, subfamily J, member 5)
- Scamp1
- Scamp2
- Sqle (squalene epoxidase)
- Slc2a3 (solute carrier family 2 (facilitated glucose transporter), member 3)
- Kcne5 (potassium voltage-gated channel subfamily E regulatory subunit 5)
- Sppl2b (signal peptide peptidase like 2B)
- Slc12a5 (solute carrier family 12, member 5)
- Slc5a11 (solute carrier family 5 (sodium/glucose cotransporter), member 11)
- Fshr (follicle stimulating hormone receptor)
- Kcnab1 (potassium voltage-gated channel, shaker-related subfamily, beta member 1)
- Sppl3 (signal peptide peptidase 3)
- Emc6
- Slc26a11 (solute carrier family 26, member 11)
- F3 (coagulation factor III, tissue factor)
- Nsg1 (neuron specific gene family member 1)

Genes annotated directly: located in, IEA; ISS (15):
- Adgra3 (adhesion G protein-coupled receptor A3)
- Cd244a (CD244 molecule A)
- Kcne4 (potassium voltage-gated channel, Isk-related subfamily, gene 4)
- Kcnh5 (potassium voltage-gated channel, subfamily H (eag-related), member 5)
- Kcnj11 (potassium inwardly rectifying channel, subfamily J, member 11)
- Kdelr2 (KDEL (Lys-Asp-Glu-Leu) endoplasmic reticulum protein retention receptor 2)
- Mbtps2 (membrane-bound transcription factor peptidase, site 2)
- Nrp2 (neuropilin 2)
- Prph2 (peripherin 2)
- Ryr3 (ryanodine receptor 3)
- Slc12a4 (solute carrier family 12, member 4)
- Slc28a2 (solute carrier family 28 (sodium-coupled nucleoside transporter), member 2)
- Tgfbr1 (transforming growth factor, beta receptor I)
- Thbd (thrombomodulin)
- Tmem233 (transmembrane protein 233)

Genes annotated directly: located in, ISO (68):
- Adcy4 (adenylate cyclase 4)
- Ago2 (argonaute RISC catalytic subunit 2)
- Als2 (alsin Rho guanine nucleotide exchange factor)
- Amot (angiomotin)
- Atp1b2 (ATPase, Na+/K+ transporting, beta 2 polypeptide)
- Bfar (bifunctional apoptosis regulator)
- Bicd1 (BICD cargo adaptor 1)
- Bin1 (bridging integrator 1)
- C1qbp (complement component 1, q subcomponent binding protein)
- Capn10 (calpain 10)
- Ccn1 (cellular communication network factor 1)
- Cd300a (CD300A molecule)
- Cdk5r2 (cyclin dependent kinase 5, regulatory subunit 2)
- Ceacam2 (CEA cell adhesion molecule 2)
- Cmah (cytidine monophospho-N-acetylneuraminic acid hydroxylase)
- Cuta (cutA divalent cation tolerance homolog)
- Defb15 (defensin beta 15)
- Defb34 (defensin beta 34)
- Dpp10 (dipeptidylpeptidase 10)
- Eno1 (enolase 1, alpha non-neuron)
- Ephx3 (epoxide hydrolase 3)
- F7 (coagulation factor VII)
- F9 (coagulation factor IX)
- Fam72a (family with sequence similarity 72, member A)
- Fibp (fibroblast growth factor (acidic) intracellular binding protein)
- Gapdh (glyceraldehyde-3-phosphate dehydrogenase)
- Gapdhrt (glyceraldehyde-3-phosphate dehydrogenase, retrotransposed)
- Gapdhrt2 (glyceraldehyde-3-phosphate dehydrogenase, retrotransposed 2)
- Gucy2e (guanylate cyclase 2e)
- Inpp5d (inositol polyphosphate-5-phosphatase D)
- Kir3dl1 (killer cell immunoglobulin-like receptor, three domains, long cytoplasmic tail, 1)
- Kir3dl2 (killer cell immunoglobulin-like receptor, three domains, long cytoplasmic tail, 2)
- Klc1 (kinesin light chain 1)
- Lrrc32 (leucine rich repeat containing 32)
- Lsm4 (LSM4 homolog, U6 small nuclear RNA and mRNA degradation associated)
- Myzap (myocardial zonula adherens protein)
- Nat8f4 (N-acetyltransferase 8 (GCN5-related) family member 4)
- Ogt (O-linked N-acetylglucosamine (GlcNAc) transferase (UDP-N-acetylglucosamine:polypeptide-N-acetylglucosaminyl transferase))
- Pdlim5 (PDZ and LIM domain 5)
- Pex5 (peroxisomal biogenesis factor 5)
- Picalm (phosphatidylinositol binding clathrin assembly protein)
- Ppp1r15a (protein phosphatase 1, regulatory subunit 15A)
- Rab2a (RAB2A, member RAS oncogene family)
- Rab32 (RAB32, member RAS oncogene family)
- Rab6a (RAB6A, member RAS oncogene family)
- Raet1a (retinoic acid early transcript 1, alpha)
- Raet1b (retinoic acid early transcript beta)
- Raet1c (retinoic acid early transcript gamma)
- Raet1d (retinoic acid early transcript delta)
- Raet1e (retinoic acid early transcript 1E)
- Rarres1 (retinoic acid receptor responder (tazarotene induced) 1)
- Ren2 (renin 2 tandem duplication of Ren1)
- Rhoa (ras homolog family member A)
- Rhoc (ras homolog family member C)
- Rnasek (ribonuclease, RNase K)
- Scd2 (stearoyl-Coenzyme A desaturase 2)
- Scd3 (stearoyl-coenzyme A desaturase 3)
- Sectm1a (secreted and transmembrane 1A)
- Sectm1b (secreted and transmembrane 1B)
- Tgfbr3 (transforming growth factor, beta receptor III)
- Tgm1 (transglutaminase 1, K polypeptide)
- Tmem260 (transmembrane protein 260)
- Tmt1a (thiol methyltransferase 1A1)
- Tmt1a3 (thiol methyltransferase 1A3)
- Tsc1 (TSC complex subunit 1)
- Vapa
- Vps41 (VPS41 HOPS complex subunit)
- Wnk1 (WNK lysine deficient protein kinase 1)

Genes annotated directly: is active in, IBA | located in, IEA (146):
Kcnu1, Slc45a3, Tas2r103, Kcng1, Disp2, Tm9sf3, Tas2r110, Tas2r124, Tmem132d, Prrt1b, Pmis2, Fads6, Kcng2, Tm4sf19, Slc67a2, Serinc5, Gm52955, Tm4sf1, Syndig1l, AAdacl4fm3, Pkdrej, Slc30a1, Abcc12, Tm4sf4, Nbea,
Nipa1, Serinc2, Nipal3, Pgrmc2, Cd101, Xkr9, Tas2r114, Myo7a, Serinc3, Upk3bl, Gpr108, Tas2r116, Tmem184c, Tas2r117, Ergic2, Serinc4, Plekhb2, Kcna6, Gm7609, Tas2r105, Slc15a4, Dlk1, Tm9sf5, Slc50a1, Tas2r119,
Pkd1l2, Tas2r129, Kcna3, Tas2r122, Slc6a17, Tm9sf2, Clptm1l, Clptm1, Aadacl3, Aadacl2fm2, Kcnq3, Tmem131, Or12d15, Tas2r113, Dnajc22, Slc49a3, Slc38a10, Tas2r115, Tm9sf4, Slc2a6, Sorcs2, Serinc1, Ptchd4, Tmem132b, Duoxa1,
Tmem19, Pianp, Tas2r102, Kcnv1, Lhfpl6, Tmem178b, Tas2r106, Duoxa2, Tas2r130, Tom1l1, Slc8b1, Lhfpl2, Mfsd6l, Tas2r108, Slc47a2, Slc35f6, Nipal2, Atp2a3, Tspo, Tmem245, Ptchd3, Slc30a10, Tas2r107, Frrs1, Mcoln2,
Tas2r125, Nipal4, Tm9sf1, Tmem86a, Tas2r109, Nipal1, Tmem132c, Vstm2b, Tas2r123, Tmem184b, Kcng4, Slc44a3, Abcb8, Tmem256, Xkr5, Tas2r118, Kcnf1, Kcns1, Slc2a10, Tmem209, Kcnv2, Plpp7, Lhfpl7, Slc15a5, Tas2r121,
Nipa2, Kcna10, Disp1, Lhfpl1, Kcng3, Slc47a1, Pkd1l3, Slc35g3, Tas2r104, Kcns2, Tmprss15, Aadacl4fm1, Slc33a2, Tmem132e, Slc2a8, Kcns3, Kcnb2, Spns3, Slc38a11, Gpr107, Tmem91

Genes annotated directly: located in, ISS (10):
Plcd3, Etfdh, Tmprss6, Rpe65, Treh, Kif14, Ptdss1, Ceacam5, Arf5, Pik3r5

Genes annotated directly: located in, ISO; IEA (17):
A4galt, Arfgef2, Atp1b1, Atxn2l, Cx3cl1, Derl1, Dpm1, Ephx1, Gp1ba, Inpp5a, Lypd6, Nrg1, Prkd1, Scd1, Slc17a7, Vps45, Wnk4

Genes annotated directly: is active in, IBA | located in, IEA; ISO (23):
- Abcb9 (ATP-binding cassette, sub-family B member 9)
- Atp6v0c (ATPase, H+ transporting, lysosomal V0 subunit C)
- Atp6v1f (ATPase, H+ transporting, lysosomal V1 subunit F)
- AU021092 (expressed sequence AU021092)
- Dpagt1 (dolichyl-phosphate N-acetylglucosaminephosphotransferase 1)
- G6pc1 (glucose-6-phosphatase catalytic subunit 1)
- Man1b1 (mannosidase, alpha, class 1B, member 1)
- Mtmr4 (myotubularin related protein 4)
- Pcsk2 (proprotein convertase subtilisin/kexin type 2)
- Pkd2 (polycystin 2, transient receptor potential cation channel)
- Pkd2l1 (polycystic kidney disease 2-like 1)
- Scarf1 (scavenger receptor class F, member 1)
- Sgta (small glutamine-rich tetratricopeptide repeat (TPR)-containing, alpha)
- Snn (stannin)
- Sorcs1 (sortilin-related VPS10 domain containing receptor 1)
- Sort1 (sortilin 1)
- Synj1 (synaptojanin 1)
- Tap1 (transporter 1, ATP-binding cassette, sub-family B (MDR/TAP))
- Tap2 (transporter 2, ATP-binding cassette, sub-family B (MDR/TAP))
- Tas2r120 (taste receptor, type 2, member 120)
- Tas2r126 (taste receptor, type 2, member 126)
- Tas2r131 (taste receptor, type 2, member 131)
- Tgfbrap1 (transforming growth factor, beta receptor associated protein 1)

Genes annotated directly: is active in, IBA | located in, ISS; IEA; ISO (11):
- Gopc (golgi associated PDZ and coiled-coil motif containing)
- Clic5 (chloride intracellular channel 5)
- Sbf2 (SET binding factor 2)
- Tmem151a (transmembrane protein 151A)
- Akap13 (A kinase anchor protein 13)
- Sh3gl2 (SH3-domain GRB2-like 2)
- Dgke (diacylglycerol kinase, epsilon)
- Pnpla8 (patatin-like phospholipase domain containing 8)
- Sack1b (scaffolding CK1 anchoring protein B)
- Mtmr3 (myotubularin related protein 3)
- Tom1 (target of myb1 trafficking protein)

Genes annotated directly: is active in, ISO (4):
Gsdmd Gsdma Gsdma3 Gsdma2

Shown not to apply (3):
- Bsn (bassoon)
- Creb3 : located in, ISS
- Ttk : located in, ISM PMID:1375325

Complexes and other annotated entities (5):
- LIN-10-LIN-2-LIN-7 complex, LIN7A variant: located in, NAS PMID:15863617
- Signal recognition particle receptor complex: located in, NAS PMID:16439358
- LIN-10-LIN-2-LIN-7 complex, LIN7B variant: located in, NAS PMID:15863617
- Kv7.1 channel complex: located in, NAS PMID:25441029
- LIN-10-LIN-2-LIN-7 complex, LIN7C variant: located in, NAS PMID:15863617
